# uterine fibroid

Organism: Mus musculus
Source: Rat Genome Database disease ontology annotations
Evidence codes: IAGP association of genotype and phenotype; ISO sequence orthology

An uterine benign neoplasm derived from the smooth muscle layer of the uterus.

Genes annotated directly (16):
- Ada (adenosine deaminase): susceptibility, ISO PMID:26918693
- Bet1l (Bet1 golgi vesicular membrane trafficking protein like): ISO PMID:23892540
- Chek2 (checkpoint kinase 2): ISO from ClinVar PMID:15492928
- Col4a1 (collagen, type IV, alpha 1): ISO PMID:23818951
- Col4a2 (collagen, type IV, alpha 2): ISO PMID:23818951
- Col6a3 (collagen, type VI, alpha 3): ISO PMID:23818951
- Dapk1 (death associated protein kinase 1): ISO PMID:23818951
- Fh1 (fumarate hydratase 1): ISO from ClinVar PMID:11865300
- Hmga2 (high mobility group AT-hook 2): ISO from ClinVar
- Irs1 (insulin receptor substrate 1): ISO PMID:23818951
- Kras (Kras proto-oncogene, GTPase): ISO from ClinVar PMID:20147967
- Med12 (mediator complex subunit 12): ISO from ClinVar PMID:21868628
- Ntm (neurotrimin): treatment, ISO PMID:32033718
- Nuak1 (NUAK family, SNF1-like kinase, 1): ISO PMID:23818951
- Tnrc6b (trinucleotide repeat containing 6b): severity, ISO PMID:23892540
- Tsc2 (TSC complex subunit 2): IAGP from MouseDO

Further genes annotated to more specific terms (1):
Bcl2l1

Identifier: DOID:13223
Synonyms: leiomyoma of corpus uteri; plexiform leiomyoma; UL; uterine fibroids; uterine leiomyoma; uterus fibroma
Parent terms: is a fibroma; is a uterine benign neoplasm; is a leiomyoma
Child terms with annotated genes: subserous uterine fibroid (1); uterus interstitial leiomyoma (1)
